Organism: Mus musculus
Source: MSigDB 2026.2.Mm, Mammalian Phenotype Ontology

Members (39):
Ptpn2, Spred2, Alpl, Atf2, Thrb, Npr2, Clec2d, Esr1, Mbtps2, Fgf23, Ihh, Tmem263, Zfp521, Ggt1, Adamtsl2, Mir140, Fgfr2, Mex3c, Papss2, Fgfr3, Ctsl, Slc37a4, Kl, Flnb, B3glct,
Tle4, Aktip, Fgfrl1, Igf1, Slc10a7, Poc1a, Csgalnact1, Glg1, Tnnt3, Irs1, Nppc, Slc35a3, Asah1, Pthlh

Gene list: MP_DECREASED_LONG_BONE_EPIPHYSEAL_PLATE_SIZE
reduced size of the cartilaginous center of ossification located at one or both ends of bones between the epiphysis (end) and the diaphysis (shaft) of long bones; longitudinal growth of the bone occurs at the plate during development in children and juveniles
Exact source: MP:0006396
